# coumarin metabolic process (GO:0009804)

Organism: Rattus norvegicus
Source: miEAA, GO Annotations indirect mature

microRNAs (2):
rno-miR-126a-5p, rno-miR-126a-3p
